# mpp1

Organism: Homo sapiens
Source: Harmonizome dataset GeneRIF Biological Term Annotations
Set type: biological term
Association: gene-biological term associations from literature-supported statements describing functions of genes
Measurement: association by literature curation

membrane protein, palmitoylated 1, 55kDa. This gene encodes the prototype of the membrane-associated guanylate kinase (MAGUK) family proteins. MAGUKs interact with the cytoskeleton and regulate cell proliferation, signaling pathways, and intercellular junctions. The encoded protein is an extensively palmitoylated membrane phosphoprotein containing a PDZ domain, a Src homology 3 (SH3) motif, and a guanylate kinase domain. This gene product interacts with various cytoskeletal proteins and cell junctional proteins in different tissue and cell types, and may be involved in the regulation of cell shape, hair cell development, neural patterning of the retina, and apico-basal polarity and tumor suppression pathways in non-erythroid cells. Multiple transcript variants encoding different isoforms have been found for this gene. [provided by RefSeq, Oct 2009] (NCBI Entrez Gene Database, 4354)

Genes (2):
- KIF20B (kinesin family member 20B)
- MPP1 (MAGUK p55 scaffold protein 1)
